# Carotid Ulcer

Organism: Homo sapiens
Source: DisGeNET, curated associations
Class: Acquired Abnormality

Associated genes (5):
- APOE (apolipoprotein E): score 0.30; CTD; 1 papers
- CXCL9 (C-X-C motif chemokine ligand 9): score 0.30; CTD; 1 papers
- TNFRSF11B (TNF receptor superfamily member 11b): score 0.30; CTD; 1 papers
- CLEC11A (C-type lectin domain containing 11A): score 0.30; CTD; 1 papers
- SPP1 (secreted phosphoprotein 1): score 0.30; CTD; 1 papers

UMLS: C0751634
